Organism: Homo sapiens
Source: GenCC gene-disease validity submissions

Genes (1):
- SCN2B (sodium voltage-gated channel beta subunit 2): moderate (autosomal dominant, Ambry Genetics); limited (unknown, Labcorp Genetics (formerly Invitae)) PMID:19808477; limited (autosomal dominant, Labcorp Genetics (formerly Invitae)) PMID:23559163

Disease: atrial fibrillation, familial, 14
Identifier: MONDO:0014156
